Gene list: embryo
Species: Homo sapiens
Database: Harmonizome dataset GeneRIF Biological Term Annotations
Description: The early developmental stage that, through embryological development, ultimately becomes an adult individual. In plants, that portion of a seed that will form the growing seedling following germination, it has a radicle, apical meristem, and embryonic leaf or leaves. (BRENDA Tissue and Enzyme Source Ontology, BTO_0001233)
Set type: biological term
Association: gene-biological term associations from literature-supported statements describing functions of genes
Measurement: association by literature curation

Genes (181):
HIF1A GPX3 ADIPOQ IL11 CLDN4 GDF9 IDO1 PRKDC S100P TFAP2A SELL IGFBP3 MET GATA2 AKT1 LEP AQP2 AAAS DKK1 CSF2 IGF2 NEO1 E2F4 STARD13 HHEX
CDK2 B4GALT1 PCSK5 S100A11 LEFTY2 KCNQ1 ADM KCNQ1OT1 SMAD6 PTX3 BDNF JUN TP53 PTGS2 HLA-G C3 HPSE2 PTPRD PABPN1L F5 CXCL12 INHA MMP2 DPYD EPO
MYC MAD2L1 EGF EFNA1 KAT2B RB1 TGM2 CUBN SPP1 FHL1 CCNE1 CAT MTHFR E2F1 KCTD15 IGF1 CFTR PHB2 IL18 PROK1 HNF1B BYSL CXCR4 GPX4 RUNX1
EDN1 TBX3 ACOT13 PRM2 PRNP KITLG ESRRA POSTN CCND1 BDKRB2 HK2 HNF1A SLC6A4 NAT9 NUMA1 UCP2 FAS XDH PRDX2 EIF2B4 ALOX5 SCNN1A FUT7 AMOT BCL2L10
NOS2 IGF1R SGK1 ITGA4 TIMP1 RUNX2 SCN1A CGB3 PAX3 LIF ADM2 PLCZ1 BMP4 PPIA NOTCH2 ENPP2 PURA HTR1A WTIP RASGRF1 SLC22A25 PFKM GPX1 PDGFRA WNK4
PGR DDX11 PGRMC1 RHOA FGF2 IL13 ACVR2A FSHR OLFM1 VEGFA F8 MAPK8 SOX13 BMP2 GHRL TEK PROZ FGF9 MYBBP1A PRM1 PATJ IFNA2 HPSE BMP15 HOXD13
OVGP1 KRT79 WT1 MUC1 LGALS3 CDC25C MAPK9 MMP9 NEUROG2 ITGB3 BDKRB1 FUT2 BCL2 LGALS7 CRP TRO HSPA9 CKB IGFBP4 INHBA IL4 MESP2 SCGB1A1 CCL17 ZNF43
PCTP LEFTY1 HOXA10 MMP26 CDK4 FAAH
